Organism: Saccharomyces cerevisiae S288C
Source: Gene Ontology annotations
Aspect: biological process
Evidence codes: IEA electronic annotation; IMP mutant phenotype

Genes annotated directly (5):
- AIM22 (putative lipoate--protein ligase): involved in, IMP PMID:19570983; IEA
- GCV3 (glycine decarboxylase subunit H): involved in, IMP PMID:19570983
- LIP2 (lipoyl(octanoyl) transferase LIP2): involved in, IMP PMID:11356580; IMP PMID:19570983; IEA
- LIP5 (lipoate synthase): involved in, IMP PMID:19570983; IEA
- SAT4 (serine/threonine protein kinase SAT4): involved in, IMP PMID:25117470

GO term: protein lipoylation
The lipoylation of peptidyl-lysine to form peptidyl-N6-lipoyl-L-lysine.
Identifier: GO:0009249
Synonyms: peptidyl-lysine lipoylation; protein-lipoic acid cofactor linkage
Parent terms: is a peptidyl-lysine modification; is a protein maturation
